# 3,4-dichloroisocoumarin

Organism: Homo sapiens
Source: DSigDB
Evidence: PubChem bioassay activity

Targets (22):
- ADRB2 (adrenoceptor beta 2)
- ALDH1A1 (aldehyde dehydrogenase 1 family member A1): Potency 0.0794 uM; Potency 0.2511 uM; Potency 0.2818 uM; Potency 0.5623 uM
- CBX1 (chromobox 1): Potency 39.8107 uM
- CYP1A2 (cytochrome P450 family 1 subfamily A member 2)
- CYP2C9 (cytochrome P450 family 2 subfamily C member 9): Potency 15.8489 uM
- DRD3 (dopamine receptor D3)
- EHMT2 (euchromatic histone lysine methyltransferase 2): Potency 6.7016 uM; Potency 10.0 uM
- FASN (fatty acid synthase)
- GMNN (geminin DNA replication inhibitor): Potency 5.0119 uM
- IL1B (interleukin 1 beta)
- MAPT (microtubule associated protein tau): Potency 7.0795 uM; Potency 11.2202 uM
- MITF (melanocyte inducing transcription factor)
- MPHOSPH8 (M-phase phosphoprotein 8): Potency 25.1189 uM
- MTOR (mechanistic target of rapamycin kinase): Potency 18.4927 uM
- PAFAH2 (platelet activating factor acetylhydrolase 2)
- PLK1 (polo like kinase 1): Potency 0.3359 uM
- RGS4 (regulator of G protein signaling 4): Potency 10.6213 uM
- STK33 (serine/threonine kinase 33)
- TDP1 (tyrosyl-DNA phosphodiesterase 1): Potency 2.9093 uM; Potency 3.2643 uM
- THPO (thrombopoietin): Potency 12.5893 uM
- USP1 (ubiquitin specific peptidase 1): Potency 7.4403 uM; Potency 12.5893 uM
- VDR (vitamin D receptor): Potency 5.0119 uM; Potency 25.1189 uM
